# PMC2315691__F1

Organism: Homo sapiens
Source: Harmonizome dataset PFOCR Pathway Figure Associations 2024
Set type: pathway
Association: protein-pathway associations extracted from figures in published literature
Measurement: association by literature curation

Complement system and complement regulatory proteins (CRegs) (Pathway Figure Optical Character Recognition, )

Genes (7):
C2 C3 C5 CD59 CFB CR1 MASP1

Study: PMC2315691
Link: https://pfocr.wikipathways.org/figures/PMC2315691__F1.html
